Disease: intracranial embolism
Species: Danio rerio
Database: Alliance of Genome Resources disease annotations
Description: Blocking of a blood vessel in the SKULL by an EMBOLUS which can be a blood clot (THROMBUS) or other undissolved material in the blood stream. Most emboli are of cardiac origin and are associated with HEART DISEASES. Other non-cardiac sources of emboli are usually associated with VASCULAR DISEASES.
Identifier: DOID:4372
Synonyms: Brain Emboli; Brain Embolism; Brain Embolus; Cerebral Emboli; Cerebral Embolism; Cerebral embolism with cerebral infarction
Parent terms: is a cerebrovascular disease; is a Intracranial Embolism and Thrombosis
Evidence codes: IEA electronic annotation

Associated genes (1):
- kl (klotho): implicated via orthology, IEA based on KL (Hsa)
